Organism: Homo sapiens
Source: Probes & Drugs

Targets (4):
- AMPC: biochemical pActivity 6.65
- FBXO3 (F-box protein 3): biochemical pActivity 4.75
- KMT2A (lysine methyltransferase 2A): biochemical pActivity 4.6
- MEN1 (menin 1): biochemical pActivity 4.6

Compound: PD225968
